# RPS6KA1 (ribosomal protein S6 kinase A1)

Organism: Homo sapiens
Source: KEA3, Cheng.PPI library
Content: binding partners compiled by Cheng and colleagues

Interacting proteins (54):
- MITF (melanocyte inducing transcription factor)
- GRB2 (growth factor receptor bound protein 2)
- CDKN1B (cyclin dependent kinase inhibitor 1B)
- YWHAB (tyrosine 3-monooxygenase/tryptophan 5-monooxygenase activation protein beta)
- CEBPB (CCAAT enhancer binding protein beta)
- ETV1 (ETS variant transcription factor 1)
- CREBBP (CREB binding lysine acetyltransferase)
- TSC1 (TSC complex subunit 1)
- VCP (valosin containing protein)
- PPP1R3A (protein phosphatase 1 regulatory subunit 3A)
- FOS (Fos proto-oncogene, AP-1 transcription factor subunit)
- NFKBIA (NFKB inhibitor alpha)
- EEF2K (eukaryotic elongation factor 2 kinase)
- PHAX (phosphorylated adaptor for RNA export)
- SYK (spleen associated tyrosine kinase)
- CCT4 (chaperonin containing TCP1 subunit 4)
- FGFR1 (fibroblast growth factor receptor 1)
- DDAH2 (DDAH family member 2, ADMA-independent)
- ESR1 (estrogen receptor 1)
- TTK (TTK protein kinase)
- EIF4B (eukaryotic translation initiation factor 4B)
- PPM1G (protein phosphatase, Mg2+/Mn2+ dependent 1G)
- MXD1 (MAX dimerization protein 1)
- VASP (vasodilator stimulated phosphoprotein)
- MAPK1 (mitogen-activated protein kinase 1)
- MTOR (mechanistic target of rapamycin kinase)
- TOB1 (transducer of ERBB2, 1)
- NR4A2 (nuclear receptor subfamily 4 group A member 2)
- NR4A3 (nuclear receptor subfamily 4 group A member 3)
- ENAH (ENAH actin regulator)
- GBP2 (guanylate binding protein 2)
- MAPT (microtubule associated protein tau)
- EEF1D (eukaryotic translation elongation factor 1 delta)
- TSC2 (TSC complex subunit 2)
- CARHSP1 (calcium regulated heat stable protein 1)
- MAPK3 (mitogen-activated protein kinase 3)
- PDCD4 (programmed cell death 4)
- GMFB (glia maturation factor beta)
- TOB2 (transducer of ERBB2, 2)
- SRF (serum response factor)
- RFXAP (regulatory factor X associated protein)
- NR4A1 (nuclear receptor subfamily 4 group A member 1)
- YBX1 (Y-box binding protein 1)
- MAGI1 (membrane associated guanylate kinase, WW and PDZ domain containing 1)
- RAB3GAP2 (RAB3 GTPase activating non-catalytic protein subunit 2)
- BAD (BCL2 associated agonist of cell death)
- L1CAM (L1 cell adhesion molecule)
- CREB1 (cAMP responsive element binding protein 1)
- PDPK1 (3-phosphoinositide dependent protein kinase 1)
- SRSF5 (serine and arginine rich splicing factor 5)
- METTL1 (methyltransferase 1, tRNA methylguanosine)
- CFL1 (cofilin 1)
- RPS6 (ribosomal protein S6)
- ATXN3 (ataxin 3)
